Organism: Rattus norvegicus
Source: Gene Ontology annotations
Aspect: biological process
Evidence codes: IBA biological aspect of ancestor; ISO sequence orthology; ISS sequence or structural similarity

Genes annotated directly (4):
- Ext1 (exostosin glycosyltransferase 1): acts upstream of or within, ISO
- Dscam (DS cell adhesion molecule): involved in, ISS; IBA; ISO
- Tnn (tenascin N): involved in, ISO
- Dscaml1 (DS cell adhesion molecule-like 1): involved in, IBA; ISO

Genes annotated directly: involved in, IBA (7):
- Bsg (basigin)
- Cntn4 (contactin 4)
- Emb (embigin)
- Myot (myotilin)
- Nexn (nexilin (F actin binding protein))
- Nptn (neuroplastin)
- Nrcam (neuronal cell adhesion molecule)

GO term: dendrite self-avoidance
The process in which dendrites recognize and avoid contact with sister dendrites from the same cell.
Identifier: GO:0070593
Synonyms: dendrite repulsion
Parent terms: is a neuron recognition
